Organism: Homo sapiens
Source: MSigDB 2026.2.Hs, KEGG MEDICUS pathways

Members (10):
AKT1S1, DEPTOR, FIG4, MLST8, MTOR, PIKFYVE, RPTOR, TELO2, TTI1, VAC14

Gene set: KEGG_MEDICUS_REFERENCE_PI_3_5_P2_REGULATION_BY_THE_PIKFYVE_COMPLEX
Pathway Definition from KEGG: PI(3)P -- (PIKFYVE+FIG4+VAC14) -> PI(3,5)P2 -> mTORC1. PI(3,5)P2 regulation by the PIKfyve complex. Pathway ID: N02035. Pathway type: Reference. Pathway class: nt06551 Lysosome.
Exact source: N02035
